microRNA set: TMEM206
Species: Homo sapiens
Database: miEAA, NPInter mature

microRNAs (24):
hsa-miR-4287, hsa-miR-338-3p, hsa-miR-520d-3p, hsa-miR-4328, hsa-miR-205-3p, hsa-miR-27b-3p, hsa-miR-1468-5p, hsa-miR-520g-3p, hsa-miR-10a-3p, hsa-miR-92b-3p, hsa-miR-655-3p, hsa-miR-145-3p, hsa-miR-548t-5p, hsa-miR-325, hsa-miR-3174, hsa-miR-2116-3p, hsa-miR-623, hsa-miR-10b-3p, hsa-miR-3122, hsa-miR-520h, hsa-miR-3190-5p, hsa-miR-4326, hsa-miR-548n, hsa-miR-524-3p
